Organism: Mus musculus
Source: Mouse Genome Informatics, Mammalian Phenotype annotations of single-gene genotypes

Genes whose perturbation gives this phenotype (53):
- 4933425B07Rik (RIKEN cDNA 4933425B07 gene): 4933425B07Rik<Tn(pb-Act-RFP)1.1Zhu>/4933425B07Rik<Tn(pb-Act-RFP)1.1Zhu> PMID:33681192
- Acvr2b (activin receptor IIB): Acvr2b<tm1Enl>/Acvr2b<tm1Enl> PMID:9242489
- Agtr2 (angiotensin II receptor, type 2): Agtr2<tm1Tin>/Y PMID:10024874; Agtr2<tm1Tin>/Agtr2<tm1Tin> PMID:10024874
- Aldh1a2 (aldehyde dehydrogenase family 1, subfamily A2): Aldh1a2<tm1Gdu>/Aldh1a2<tm1Gdu> PMID:20040494
- Arb2a (ARB2 cotranscriptional regulator A): Arb2a<Tg(Tyr)TpNpin>/Arb2a<Tg(Tyr)TpNpin> PMID:29311329
- Arhgap1 (Rho GTPase activating protein 1): Arhgap1<tm1Yizh>/Arhgap1<tm1Yizh> PMID:17227869
- Arhgap35 (Rho GTPase activating protein 35): Arhgap35<m1Bchd>/Arhgap35<m1Bchd> PMID:26859289; Arhgap35<tm1Jset>/Arhgap35<tm1Jset> PMID:26859289; Arhgap35<m1Bchd>/Arhgap35<tm1Jset> PMID:26859289
- b2b1249Clo: b2b1249Clo/b2b1249Clo
- b2b1430Clo: b2b1430Clo/b2b1430Clo
- b2b2140Clo: b2b2140Clo/b2b2140Clo
- b2b2362Clo: b2b2362Clo/b2b2362Clo
- b2b2736.2Clo: b2b2736.2Clo/b2b2736.2Clo
- b2b2736Clo: b2b2736Clo/b2b2736Clo
- Bag6 (BCL2-associated athanogene 6): Bag6<tm1Pmc>/Bag6<tm1Pmc> PMID:16287848
- Bcl2 (B cell leukemia/lymphoma 2): Bcl2<tm1Dlo>/Bcl2<tm1Dlo> PMID:8623928; Bcl2<tm1Sjk>/Bcl2<tm1Sjk> PMID:7840250
- Bmp4 (bone morphogenetic protein 4): Bmp4<tm2Blh>/Bmp4<+> PMID:10749566
- Bmp7 (bone morphogenetic protein 7): Bmp7<tm1.2Dgra>/Bmp7<tm1.2Dgra> PMID:19247966
- Br (brachyrrhine): Br/Br PMID:11511678
- Crim1 (cysteine rich transmembrane BMP regulator 1): Crim1<tm1.1Dpen>/Crim1<tm1.1Dpen> PMID:22511315
- Dlg1 (discs large MAGUK scaffold protein 1): Dlg1<tm1Jhm>/Dlg1<tm1Jhm> PMID:17172448; Dlg1<tm1Taki>/Dlg1<tm1Taki> PMID:17435047
- Dnah5 (dynein, axonemal, heavy chain 5): Dnah5<b2b1003Clo>/Dnah5<b2b1003Clo>
- Etv4 (ets variant 4): Etv4<tm1Arbr>/Etv4<tm1Arbr> PMID:19898483
- Eya1 (EYA transcriptional coactivator and phosphatase 1): Eya1<bor>/Eya1<bor> PMID:10072433; Eya1<tm1Rilm>/Eya1<+> PMID:10471511
- Gata2 (GATA binding protein 2): Gata2<tm2(Gata2)Jeng>/Gata2<tm2(Gata2)Jeng> PMID:18233958
- Gdnf (glial cell line derived neurotrophic factor): Gdnf<tm1Rosl>/Gdnf<+> PMID:8657308
- Grem1 (gremlin 1, DAN family BMP antagonist): Grem1<ld>/Grem1<ld>
- Hoxa13 (homeobox A13): Hoxa13<Hd>/Hoxa13<Hd> PMID:10569982
- Igf2bp1 (insulin-like growth factor 2 mRNA binding protein 1): Igf2bp1<Gt(OST33739)Lex>/Igf2bp1<Gt(OST33739)Lex> PMID:15121863
- Ilk (integrin linked kinase): Ilk<tm8.1Ref>/Ilk<tm8.1Ref> PMID:19829382; Ilk<tm9.1Ref>/Ilk<tm9.1Ref> PMID:19829382
- kavh: kavh/kavh PMID:25834070
- Lgr4 (leucine-rich repeat-containing G protein-coupled receptor 4): Lgr4<tm1.2Knis>/Lgr4<tm1.2Knis> PMID:16785743; Lgr4<tm1.2Knis>/Lgr4<tm1.2Knis> PMID:21523854
- Lifr (LIF receptor alpha): Lifr<tm1Imx>/Lifr<tm1Imx> PMID:28334964
- Maz (MYC-associated zinc finger protein (purine-binding transcription factor)): Maz<em#Mhll>/Maz<em#Mhll> PMID:29432158
- Megf8 (multiple EGF-like-domains 8): Megf8<hlb611>/Megf8<hlb611> PMID:18043505
- Nos3 (nitric oxide synthase 3, endothelial cell): Nos3<tm1Unc>/Nos3<tm1Unc> PMID:17200185
- Notch2 (notch 2): Notch2<tm1Grid>/Notch2<tm1Grid> PMID:11171333
- Pax2 (paired box 2): Pax2<tm1Pgr>/Pax2<+> PMID:8575306; Pax2<tm2(Pax5)Mbu>/Pax2<tm2(Pax5)Mbu> PMID:10934015; Pax2<1Neu>/Pax2<+> PMID:10587573; 4 more
- Pbx1 (pre B cell leukemia homeobox 1): Pbx1<tm1Mlc>/Pbx1<tm1Mlc> PMID:12591246
- Pds5a (PDS5 cohesin associated factor A): Pds5a<Gt(RRM243)Byg>/Pds5a<Gt(RRM243)Byg> PMID:19412548
- Plxnb2 (plexin B2): Plxnb2<tm1Matl>/Plxnb2<tm1Matl> PMID:21035938
- Rdh10 (retinol dehydrogenase 10 (all-trans)): Rdh10<tm1.1Ics>/Rdh10<tm1.1Ics> PMID:21930923; Rdh10<tm2Ics>/Rdh10<tm2Ics> PMID:21930923
- Ret (ret proto-oncogene): Ret<tm3.1(RET)Jmi>/Ret<+> PMID:15469971; Ret<tm2(RET)Vpa>/Ret<tm2(RET)Vpa> PMID:11562352; Ret<tm3(RET)Vpa>/Ret<tm3(RET)Vpa> PMID:16227613; 3 more
- Sall1 (spalt like transcription factor 1): Sall1<tm1Mrau>/Sall1<+> PMID:12915476
- Sall4 (spalt like transcription factor 4): Sall4<tm1Brd>/Sall4<+> PMID:17216607
- Six1 (sine oculis-related homeobox 1): Six1<Cwe>/Six1<Cwe> PMID:19389353
- Six2 (sine oculis-related homeobox 2): Six2<tm1Gco>/Six2<tm1Gco> PMID:17036046
- Slit3 (slit guidance ligand 3): Slit3<Gt(OST106158)Lex>/Slit3<Gt(OST106158)Lex> PMID:14550534; Slit3<b2b2362.1Clo>/Slit3<b2b2362.1Clo>
- Son (Son DNA binding protein): Son<em1.1Bcgen>/Son<+> PMID:38290089
- Tcf21 (transcription factor 21): Tcf21<tm1Eno>/Tcf21<tm1Eno> PMID:10944221; Tcf21<tm1Jrt>/Tcf21<tm1Jrt> PMID:10572052; Tcf21<tm2Eno>/Tcf21<tm2Eno> PMID:10944221
- Tfcp2l1 (transcription factor CP2-like 1): Tfcp2l1<Gt(pLSABetageo)1Sjt>/Tfcp2l1<Gt(pLSABetageo)1Sjt> PMID:15778975; Tfcp2l1<Gt(pLSABetageo)1Sjt>/Tfcp2l1<Gt(pLSABetageo)1Sjt> PMID:17079272
- Tmem132a (transmembrane protein 132A): Tmem132a<tm1a(KOMP)Wtsi>/Tmem132a<tm1a(KOMP)Wtsi> PMID:39385148
- Trp53 (transformation related protein 53): Trp53<tm1Ldo>/Trp53<+> PMID:11780111
- Wnt11 (WNT family member 11): Wnt11<tm1Amc>/Wnt11<tm1Amc> PMID:12783789

Phenotype: renal hypoplasia
decrease in the number of normal cells in normal arrangement in the kidney, typically resulting in decreased size
Identifier: MP:0003446
Synonyms: hypoplastic kidney; kidney hypoplasia
Parent terms: is a small kidney
